Docosahexaenoic Acids
Homo sapiens, Harmonizome dataset CTD Gene-Chemical Interactions

Link: http://ctdbase.org/detail.go?type=chem&acc=D004281
Set type: chemical
Association: gene-chemical associations by manual literature curation
Measurement: association by literature curation

Genes (66):
ADIPOQ, AKT1, ALB, ALOX5, APOB, ATF1, BAX, BCL2, CASP3, CASP8, CAV1, CAV3, CCL2, COPS5, CREB1, CRP, CYCS, CYP1A1, CYP1A2, CYP2C19, CYP2C9, CYP2E1, CYP3A4, FABP7, GPX4,
HIF1A, HMOX1, IFNA2, IFNG, IL1B, IL2, IL4, IL6, JUN, JUND, MAPK1, MAPK3, MAPK8, MAPK9, MMP10, MMP9, NPPA, NR1H4, PARP1, PCNA, PLIN2, PON1, PON2, PON3, PPARA,
PPARD, PPARG, PRKCD, RAF1, RB1, RELA, RXRA, RXRB, SKIL, SMAD3, SMAD7, SORT1, STAT3, TGFB1, TNF, TRPV1
